Organism: Homo sapiens
Source: DISEASES (Jensen lab), knowledge channel; confidence from 1 to 5

Genes annotated directly (1):
- COL2A1 (collagen type II alpha 1 chain): confidence 5, MedlinePlus

Term: Kniest dysplasia
An osteochondrodysplasia that has material basis in a mutation in the COL2A1 gene which results in dwarfism with a short trunk and limbs as well as vision and hearing problems. The disease has symptom large joints, has symptom wide set eyes, has symptom round flat face.
Identifier: DOID:0080045
Synonyms: Kniest Chondrodystrophy; Kniest Syndrome; Swiss Cheese Cartilage Dysplasia
Parent terms: is a autosomal dominant disease; is a osteochondrodysplasia; is a cleft palate; is a collagen disease; is a Hyaline Membrane Disease; is a Dwarfism
